hydrolase activity, acting on carbon-nitrogen (but not peptide) bonds, in linear amides (GO:0016811)
Danio rerio, FishEnrichr library GO Molecular Function 2018

Set type: genes annotated to a Gene Ontology molecular function

Genes (39):
suds3 ngly1 glsa sap30l brms1 glsb uraha hdac10 pm20d1.2 sirt5 gls2a glsl sin3b aga ntaq1 brms1la acy1 nadsyn1 si:dkey-102c8 brms1lb asrgl1 sirt2 upb1 si:dkey-103j14 hdac6
asah2 pdf si:ch211-256m1 sin3aa zgc:153169 tasp1 amdhd2 asah1a nit2 si:ch211-209a2 sin3ab aspg si:dkey-9i23 asah1b
